Organism: Homo sapiens
Source: Probes & Drugs

Targets (9):
- SLC6A4 (solute carrier family 6 member 4): cellular pActivity 5.48
- ESR1 (estrogen receptor 1): biochemical pActivity 9.2
- NR3C1 (nuclear receptor subfamily 3 group C member 1): agonist; biochemical pActivity 7.09; cellular pActivity 6.54
- ABCB11 (ATP binding cassette subfamily B member 11): biochemical pActivity 4.35
- ESR2 (estrogen receptor 2): biochemical pActivity 9.2
- SHBG (sex hormone binding globulin): biochemical pActivity 7.97
- PGR (progesterone receptor): agonist; biochemical pActivity 8.66; cellular pActivity 8.7; drug target
- AR (androgen receptor): agonist; biochemical pActivity 7.5
- ADRA2A (adrenoceptor alpha 2A): cellular pActivity 4.96

Compound: norethisterone
